# positive regulation of interleukin-1 production

Organism: Danio rerio
Source: Gene Ontology annotations
Aspect: biological process
Evidence codes: IEA electronic annotation

Any process that activates or increases the frequency, rate, or extent of interleukin-1 production.

Genes annotated directly (2):
- panx1b (pannexin 1b): involved in, IEA
- pknox2 (pbx/knotted 1 homeobox 2): involved in, IEA

Further genes annotated to more specific terms (5):
caspa, caspb, nlrp1, pycard, stmp1

Identifier: GO:0032732
Synonyms: positive regulation of IL-1 production; up regulation of interleukin-1 production; up-regulation of interleukin-1 production; upregulation of interleukin-1 production
Parent terms: is a positive regulation of cytokine production; is a regulation of interleukin-1 production
Regulates: positively regulates interleukin-1 production
Child terms with annotated genes: positive regulation of interleukin-1 beta production (5)
